# chemical compound accumulation: increased ((1->6)-beta-D-glucan)

Organism: Saccharomyces cerevisiae S288C
Source: Saccharomyces Genome Database phenotype annotations

Genes whose perturbation gives this phenotype (3):
- EXG1 (glucan 1,3-beta-glucosidase): null, classical genetics, increased accumulation in the cell wall PMID:7565587
- PBS2 (mitogen-activated protein kinase kinase PBS2): null, classical genetics, increased accumulation in the cell wall PMID:7565587
- MOH1 (Moh1p): null, classical genetics, null mutant containing elevated levels of β-(1,6)-glucan, a cell wall polysaccharide PMID:42404825

Parent terms: is a chemical compound accumulation: increased
